Organism: Homo sapiens
Source: Harmonizome
Statements describing functions of genes distilled from biomedical publications

AR, CTSD (snu449)
CEBPA, PDCD5, TP53 (tad2)
APC, ATG16L1, NUS1 (p0039)
CYP1A1, CYP1B1, IL1B (pork)
CDK1, MASTL (mastl; microtubule associated serine/threonine kinase-like. This gene encodes a microtubule-associated serine/threonine kinase. Mutations at this locus have been associated with autosomal dominant thrombocytopenia, also known as thrombocytopenia-2. Alternatively spliced transcript variants have been described for this locus. [provided by RefSeq, Feb 2010] (NCBI Entrez Gene Database, 84930))
IGFBP3, NTRK2 (ensheathment)
CHUK, TRAF4 (serine426)
BCL2, IL6ST, SOCS3, STAT3 (naringenin; A trihydroxyflavanone that is flavanone substituted by hydroxy groups at positions 5, 6 and 4'. (Chemical Entities of Biological Interest Ontology, CHEBI_50202))
ACHE, APOE, BCHE, CHAT (rivastigmine)
IL12RB1, SLC29A3 (lymphadenopathy; Enlargment (swelling) of a lymph node. (Human Phenotype Ontology, HP_0002716))
ALOX5AP, CD163, LDLR, NSDHL (xanthomas)
SOX2, SOX21 (sox2sox21)
IKBKB, MMP9, NFATC2, TNF (minocycline; A tetracycline analogue having a dimethylamino group at position 7 and lacking the methyl and hydroxy groups at position 5. (Chemical Entities of Biological Interest Ontology, CHEBI_50694))
NQO1, NQO2 (i29)
PROK1, PROKR1 (pk1)
ACTN3, BDNF, CLCN1, GH1, SCGB1A1, SCN4A (voluntary)
HLA-B, HLA-DRB1, HLA-DRB3 (drb3)
BCL2L1, MIR491, TP53 (mir4915p)
HLA-DQA1, HLA-DRB1 (drb10803)
KCNK5, RB1 (ehrlich)
COL15A1, COL18A1, MMP20, SERPINH1, VEGFA (xviii)
BCL2, BECN1, IFNG, NOX1, PRKACA, VAMP7 (coxiella)
TLR2, TLR4, TLR9 (t16934a)
CTNNB1, WNT4 (mrkh)
ABCB1, CES1, CES2, NEU2, SLC15A1 (oseltamivir)
RPA1, SLC25A42 (deoxyadenine)
EGFR, HSPA5, KCNK3, SEC61A1, SEC61B (sec61)
MRAP, MRAP2 (mrap2; melanocortin 2 receptor accessory protein 2.  (NCBI Entrez Gene Database, 112609))
ACADVL, CD40, CD40LG, LIPC, SPP1 (bezafibrate)
FLNA, LIN28A, MET, PDCD1, PTK2, TP53 (rosettes)

Collection: GeneRIF Biological Term Annotations
